microRNA set: FAM102B
Species: Homo sapiens
Database: miEAA, NPInter mature

microRNAs (16):
hsa-miR-3115, hsa-miR-520a-3p, hsa-miR-3159, hsa-miR-596, hsa-miR-4255, hsa-miR-525-3p, hsa-miR-195-3p, hsa-miR-302c-3p, hsa-miR-376a-5p, hsa-miR-3142, hsa-miR-302b-3p, hsa-miR-302d-3p, hsa-miR-1301-3p, hsa-miR-3180-3p, hsa-miR-16-1-3p, hsa-miR-607
